# ZSCAN4 (zinc finger and SCAN domain containing 4)

Organism: Homo sapiens
Source: ChEA3 tissue library, colon
Content: genes co-expressed with the factor in samples of this tissue

Co-expressed genes (300):
PRR27 PABPC1P11 SPATA4 RP11-163O19.10 TRIM49D1 LEUTX ANKRD62P1 RP3-412A9.12 CCNB2P1 SEC63P2 OR51A3P RP11-7F18.1 LMOD3 RP11-451G4.2 RP11-402G3.4 RP11-628J14.1 RP11-318G8.2 HSPE1P16 OR4N2 RP11-195C7.3 RP11-588F10.1 RP11-84O12.3 RP11-111F5.6 RP11-134L4.2 PAICSP3
B4GALNT2P1 GABRG3 RPL23AP55 TCERG1L RP3-364H10.1 CRIPTOP4 FDPSP5 PHKBP2 RP3-399J4.4 NR6A1 RP11-696L21.2 TBCAP2 KRT8P27 RP11-133K1.1 RP4-635A23.3 IGKV2D-19 ASB15 RP11-259P15.1 RP11-115A15.2 PLCZ1 RP11-3K24.2 RP11-217O12.1 PYHIN5P OR1AB1P BP-21201H5.1
AGGF1P10 ARPP21 RP1-272E8.1 APOOP3 LARP7P4 RP4-675G8.3 PSPN OR7E24 ECT2L ZC2HC1C SLC7A13 RP11-526K21.2 SCGB1D5P SNTG1 AC007919.19 MTND1P18 RP11-151H2.1 VN1R93P RPL7P52 CSN1S2AP CYCSP5 CR848007.5 RP11-87N24.1 RP11-555K12.1 RP11-1E11.2
AC013470.8 BTBD7P1 RP11-345J4.1 PAX1 RBM22P2 RP11-583F2.1 MTND4LP26 UNC45B MIX23P5 IGHVII-74-1 RP11-131J4.12 TMEM256P2 TRIM48 OR4A46P RP11-60C6.3 NDUFB4P3 AOX3P RP11-409K15.1 RP11-164A6.1 RPSAP67 RP11-104D21.2 OR4A49P UBE2V1P5 ZNF826P ALG1L15P
RP11-56O18.1 UBQLNL RP11-287J9.1 HMGB3P5 RP11-697N18.2 RP11-484L7.1 RP11-883G10.1 SYCP1 OR1N2 PROX2 C11orf40 RP11-294O2.1 MEMO1P5 RPS7P5 CTB-16J4.1 ELL2P2 RP11-629B11.4 LUZP2 RP11-82O2.2 DUXAP3 VN1R74P CD300LD PMCHL1 RP11-18O11.1 SPMIP2
RP11-468O2.1 MGAT4D LYZL4 ZNF716 RP11-702C7.2 PSMC1P12 PRG3 RP5-964H19.2 HNRNPA3P16 FABP5P6 RP11-475E11.2 AP1S2P1 RP11-651J20.1 LAMB4 EEF1A1P37 SLC26A5 RP11-428P16.3 SIGLECL1 TOPORSLP TPMTP4 AL365202.1 NOX5 ANKRD7 CSMD2 AC004159.1
AMER2 CTD-2015H6.2 TRGVB OR4C10P OR2J4P RP11-417J1.3 CYP4F9P RP11-492C2.1 MTND4LP18 ZDHHC20P4 KIN RP11-313M3.1 RP11-299H22.3 OR4A1P RP13-643D4.1 RP11-423E7.1 RP11-123C5.5 RP11-522B15.6 MTND4P29 CACNG8 EEF1B2P5 LCMT2 KERA BNIP3P34 RP11-200A13.1
PDILT RP11-795A2.2 RPL31P33 RPL23AP62 RP11-640N20.9 ADIPOR1P1 RP11-809H16.3 RP11-247I13.6 LCTL RP11-35D5.4 HMGB1P30 RP11-536C10.13 KCNJ16 AP000275.64 RP11-235G24.2 AP000797.2 FAM197Y4 RP11-174C7.1 AL356289.1 RPS24P18 NLRP9P1 OR7E21P LRRD1 GOLGA6L16P EML6
CR769776.3 AHCYP5 RP11-1003J3.1 CELA2A FARSBP1 CTD-2014N11.2 CALN1 GBP1P1 BRINP1 RP11-115M14.1 TRIM60P18 CLLU1 CCNB3P1 RP11-107C16.2 TRMT112P4 MTCO1P17 IGKV2-19 TPM4P1 RP11-415H23.4 ODAPH RNF6P1 SPINT3 CYCSP11 RP11-391J13.1 BEND2
RP11-449H3.2 CNTN5 RP11-454F8.2 ZNF732 TBC1D7 RPS7P3 SMPD4P2 RP11-508N22.6 SUMO2P7 CDK4P1 USP9YP29 SLC2A14 ARHGAP42P5 PRAMEF25 HAUS6P2 SEPTIN7P8 AC006335.2 MRPS10P2 GSTA12P UBE2V1P11 KRT18P50 ORC6 UGT2B25P OR6N2 ANKRD45
AC093106.6 KLB RP11-1016B18.1 TECTB OR10T1P SOST RAP1BP3 RP11-114M5.3 NXNL1 CTC-661I16.2 BPIFA3 OR51C4P AC004941.5 DUSP13B RP11-179A10.2 MTCO3P30 AC092570.3 RP11-14J7.1 CTB-147N14.7 RP11-361F19.1 OR5M4P ZNF736P10Y USP9YP5 CDY5P CDY9P
MTCYBP24 RP11-168P6.2 OR6C72P DNAJC19P7 RPSAP65 ELOCP23 ISCUP1 TEX35 FAM106A TMEM78 IFITM8P OR56A1 CFTRP1 RP11-3B12.4 RP11-468N14.1 PRDX3P3 KRTAP1-1 TRPM8 RPL17P3 RP11-430A19.2 RBMX2P2 CFTRP3 RP11-674E16.1 RP11-402D21.3 HSPA8P16
